Organism: Mus musculus (genes given as human orthologs)
Source: Harmonizome dataset WikiPathways Pathways 2014
Set type: pathway

Genes (43):
- AKT1 (AKT serine/threonine kinase 1)
- BAD (BCL2 associated agonist of cell death)
- BAX (BCL2 associated X, apoptosis regulator)
- BCL2L11 (BCL2 like 11)
- BLK (BLK proto-oncogene, Src family tyrosine kinase)
- CBL (Cbl proto-oncogene)
- CBLB (Cbl proto-oncogene B)
- CCNA2 (cyclin A2)
- CCND2 (cyclin D2)
- CDK2 (cyclin dependent kinase 2)
- CDK4 (cyclin dependent kinase 4)
- CLTC (clathrin heavy chain)
- FOXO1 (forkhead box O1)
- FOXO3 (forkhead box O3)
- FYN (FYN proto-oncogene, Src family tyrosine kinase)
- GRB2 (growth factor receptor bound protein 2)
- GSK3B (glycogen synthase kinase 3 beta)
- HRAS (HRas proto-oncogene, GTPase)
- IL2RG (interleukin 2 receptor subunit gamma)
- IL7R (interleukin 7 receptor)
- IRF1 (interferon regulatory factor 1)
- IRS1 (insulin receptor substrate 1)
- IRS2 (insulin receptor substrate 2)
- JAK1 (Janus kinase 1)
- JAK3 (Janus kinase 3)
- LYN (LYN proto-oncogene, Src family tyrosine kinase)
- MAP2K1 (mitogen-activated protein kinase kinase 1)
- MAP2K2 (mitogen-activated protein kinase kinase 2)
- MAPK1 (mitogen-activated protein kinase 1)
- MAPK3 (mitogen-activated protein kinase 3)
- MCL1 (MCL1 apoptosis regulator, BCL2 family member)
- PIK3R1 (phosphoinositide-3-kinase regulatory subunit 1)
- PTK2B (protein tyrosine kinase 2 beta)
- RAF1 (Raf-1 proto-oncogene, serine/threonine kinase)
- RB1 (RB transcriptional corepressor 1)
- SHC1 (SHC adaptor protein 1)
- SOS1 (SOS Ras/Rac guanine nucleotide exchange factor 1)
- STAM (signal transducing adaptor molecule)
- STAM2 (signal transducing adaptor molecule 2)
- STAT1 (signal transducer and activator of transcription 1)
- STAT3 (signal transducer and activator of transcription 3)
- STAT5A (signal transducer and activator of transcription 5A)
- STAT5B (signal transducer and activator of transcription 5B)

Gene set: IL-7 Signaling Pathway(Mus musculus)
Link: http://www.wikipathways.org/instance/WP297_r69128
